Organism: Homo sapiens
Source: Harmonizome dataset PFOCR Pathway Figure Associations 2023
Set type: pathway

Genes (35):
RAB27A NPVF TRH KISS1 MET FCGR2A CCL20 PYY PAX8 CXCR4 CRK SH2B1 DEFB103A NPY1R STAT3 GFRA1 PRL ERBB3 FST GH1 UNK NPFFR2 NR4A1 PMCH MAP2
GHR GNAQ CCR2 MAP2K1 EDNRB HSF1 APP CCN3 LASP1 HOMER1

Set: PMC2781055__F3
Ingenuity pathway analysis (IPA) of microarray data generated several genetic networks (Pathway Figure Optical Character Recognition, )
Study: PMC2781055
Link: https://pfocr.wikipathways.org/figures/PMC2781055__F3.html
